15-Hydroxy-11 alpha,9 alpha-(epoxymethano)prosta-5,13-dienoic Acid
Homo sapiens, Harmonizome dataset CTD Gene-Chemical Interactions

Link: http://ctdbase.org/detail.go?type=chem&acc=D019796
Set type: chemical
Association: gene-chemical associations by manual literature curation
Measurement: association by literature curation

Genes (9):
AVPR2, CD38, FBN1, ITGAM, NOS2, PLCB3, SELP, TAC1, TBXA2R
